# HELIX syndrome

Organism: Xenopus tropicalis
Source: Alliance of Genome Resources disease annotations
Evidence codes: IEA electronic annotation

A syndrome characterized by hypohidrosis, electrolyte imbalance, lacrimal gland dysfunction, ichthyosis, and xerostomia that has material basis in homozygous mutation in the CLDN10 gene on chromosome 13q32.

Associated genes (2):
- cldn10 (claudin 10): implicated via orthology, IEA based on CLDN10 (Hsa)
- cldn10l (claudin 10 like): implicated via orthology, IEA based on CLDN10 (Hsa)

Identifier: DOID:0070746
Synonyms: HELIX; hypohidrosis, electrolyte imbalance, lacrimal gland dysfunction, ichthyosis, and xerostomia
Parent terms: is a autosomal recessive disease; is a trichothiodystrophy; is a syndrome; is a Water-Electrolyte Imbalance; is a Hyperhidrosis; is a Xerostomia
